tegmentum (part 2 of 2)
Danio rerio, Alliance of Genome Resources curated wild-type expression

Multi-tissue structure that is the ventral part of the midbrain and develops from the basal plate. The tegmentum is bordered rostrally by the synencephalon, dorsal thalamus and posterior tuberculum, ventrally by the hypothalamus, and dorsolaterally by the torus semicircularis; caudally the tegmentum is continuous with the medulla oblongata.

Identifier: ZFA:0000160
Synonyms: mesencephalic tegmentum; midbrain tegmentum
Parent terms: is a anatomical entity; is a multi-tissue structure; part of midbrain; part of brainstem
Child terms with annotated genes: nucleus Edinger-Westphal (5); rostral tegmental nucleus (5); dorsal tegmental nucleus (21); lateral lemniscus nucleus (7); cranial nerve III (3); trochlear motor nucleus (6); nucleus ruber (2); oculomotor nucleus (17); cranial nerve IV (3); interpeduncular nucleus tegmentum (18); superior reticular formation tegmentum (4); tegmental nucleus (61)
Aspect: zebrafish anatomy

Genes expressed here, continued:
- nav3: (Pharyngula:Prim-15, RNA in situ); (Pharyngula:Prim-25, RNA in situ)
- nbeaa: (Segmentation:26+ somites, RNA in situ); (Pharyngula:Prim-5, RNA in situ); 1 more
- ncs1a: (Pharyngula:Prim-25, RNA in situ); (Pharyngula:Prim-15, RNA in situ)
- ndrg4: (Pharyngula:Prim-5, RNA in situ) PMID:18407257; (Pharyngula:Prim-15, RNA in situ) PMID:18407257
- ndst3 (N-deacetylase/N-sulfotransferase (heparan glucosaminyl) 3): (Pharyngula:Prim-5, RNA in situ) PMID:36503154
- nectin1b: (Larval:Day 5, RNA in situ) PMID:19097185; (Hatching:Long-pec, RNA in situ) PMID:19097185
- neff1 (neuronal intermediate filament family member 1): (Pharyngula:Prim-5, RNA in situ); (Pharyngula:Prim-15, RNA in situ); 5 more
- nefla: (Hatching:Pec-fin, RNA in situ) PMID:30569449; (Hatching:Long-pec, RNA in situ) PMID:30569449; 1 more
- neflb: (Larval:Protruding-mouth, RNA in situ) PMID:30569449; (Hatching:Long-pec, RNA in situ) PMID:30569449; 1 more
- nefma (neurofilament medium chain a): (Segmentation:26+ somites, RNA in situ); (Hatching:Long-pec, RNA in situ); 6 more
- nell2b: (Hatching:Long-pec, RNA in situ) PMID:35691514
- neo1a: (Pharyngula:Prim-5, RNA in situ) PMID:15081375; (Pharyngula:Prim-25, RNA in situ) PMID:12351191
- neurod1: (Hatching:Long-pec, RNA in situ) PMID:27892483
- neurog1 (neurogenin 1): (Pharyngula:Prim-5, RNA in situ); (Pharyngula:Prim-5, RNA in situ) PMID:28372831; 12 more
- nkx1-2a: (Segmentation:20-25 somites, RNA in situ); (Pharyngula:High-pec, RNA in situ); 5 more
- nkx1-2b: (Hatching:Long-pec, RNA in situ); (Pharyngula:Prim-25, RNA in situ); 6 more
- nkx2-9: (Pharyngula:Prim-5, RNA in situ) PMID:20610488
- nkx2.2a: (Pharyngula:Prim-25, RNA in situ) PMID:10049354; (Pharyngula:Prim-25, RNA in situ); 7 more
- nkx2.2b: (Pharyngula:Prim-5, RNA in situ) PMID:20610488
- nkx6-2: (Pharyngula:Prim-5, RNA in situ) PMID:25357195
- nlgn1: (Hatching:Long-pec, RNA in situ) PMID:20063411
- nlgn2a: (Hatching:Long-pec, RNA in situ) PMID:20063411
- nlgn2b (neuroligin 2b): (Hatching:Long-pec, RNA in situ) PMID:20063411
- nlgn3a (neuroligin 3a): (Hatching:Long-pec, RNA in situ) PMID:20063411
- nlgn3b: (Hatching:Long-pec, RNA in situ) PMID:20063411
- nlgn4xa: (Hatching:Long-pec, RNA in situ) PMID:20063411
- nlgn4xb: (Hatching:Long-pec, RNA in situ) PMID:20063411
- nme5: (Pharyngula:Prim-15, RNA in situ); (Pharyngula:Prim-25, RNA in situ)
- nol4lb: (Pharyngula:Prim-5, RNA in situ) PMID:26934290; (Pharyngula:Prim-15, RNA in situ) PMID:26934290
- npb: (Segmentation:20-25 somites, RNA in situ); (Hatching:Long-pec, RNA in situ); 5 more
- nptna: (Segmentation:26+ somites, RNA in situ); (Pharyngula:Prim-5, RNA in situ); 3 more
- nptnb: (Pharyngula:Prim-15, RNA in situ); (Pharyngula:High-pec, RNA in situ); 5 more
- nptx2a: (Larval:Protruding-mouth, RNA in situ) PMID:25466900; (Hatching:Long-pec, RNA in situ) PMID:20920793; 1 more
- nr0b1: (Pharyngula:Prim-15, RNA in situ) PMID:22483435
- nr2e1: (Pharyngula:Prim-25, RNA in situ) PMID:17997606
- nr2f1a (nuclear receptor subfamily 2, group F, member 1a): (Segmentation:26+ somites, RNA in situ); (Hatching:Long-pec, RNA in situ) PMID:22836912; 7 more
- nr2f1b: (Larval:Day 5, RNA in situ); (Hatching:Long-pec, RNA in situ); 11 more
- nr2f2: (Pharyngula:Prim-15, RNA in situ); (Segmentation:26+ somites, RNA in situ); 10 more
- nr2f5 (nuclear receptor subfamily 2, group F, member 5): (Segmentation:26+ somites, RNA in situ); (Pharyngula:Prim-5, RNA in situ); 1 more
- nr2f6b: (Pharyngula:Prim-25, RNA in situ); (Pharyngula:Prim-25, RNA in situ) PMID:17997606; 4 more
- nr4a2a (nuclear receptor subfamily 4, group A, member 2a): (Hatching:Long-pec, RNA in situ) PMID:18053265; (Larval:Protruding-mouth, RNA in situ) PMID:18822380
- nr4a2b (nuclear receptor subfamily 4, group A, member 2b): (Pharyngula:High-pec, RNA in situ); (Pharyngula:Prim-25, RNA in situ) PMID:18638558; 14 more
- nr4a3: (Hatching:Long-pec, RNA in situ); (Pharyngula:Prim-15, RNA in situ); 6 more
- nr5a2 (nuclear receptor subfamily 5, group A, member 2): (Pharyngula:Prim-25, RNA in situ); (Pharyngula:Prim-15, RNA in situ)
- nr6a1a: (Pharyngula:Prim-5, RNA in situ) PMID:40610405
- nr6a1b: (Segmentation:26+ somites, RNA in situ); (Segmentation:20-25 somites, RNA in situ); 4 more
- nrp2b: (Hatching:Long-pec, RNA in situ); (Segmentation:26+ somites, RNA in situ); 5 more
- nsg2 (neuronal vesicle trafficking associated 2): (Pharyngula:Prim-5, RNA in situ) PMID:19760447
- nsmfb: (Hatching:Long-pec, RNA in situ) PMID:19097186; (Pharyngula:Prim-15, RNA in situ) PMID:19097186; 2 more
- ntrk2a: (Hatching:Long-pec, RNA in situ) PMID:29322524; (Pharyngula:Prim-5, RNA in situ) PMID:29322524
- ntrk2b: (Pharyngula:Prim-5, RNA in situ) PMID:29322524
- ntrk3b: (Pharyngula:Prim-5, RNA in situ) PMID:29322524
- nxn: (Hatching:Long-pec, RNA in situ); (Pharyngula:High-pec, RNA in situ); 5 more
- nxph1: (Pharyngula:Prim-5, RNA in situ) PMID:23880144; (Pharyngula:Prim-25, RNA in situ) PMID:23880144
- odad1 (outer dynein arm docking complex subunit 1): (Pharyngula:Prim-25, RNA in situ); (Segmentation:20-25 somites, RNA in situ); 3 more
- olfm2a: (Pharyngula:Prim-15, RNA in situ); (Pharyngula:Prim-5, RNA in situ); 3 more
- olig2: (Hatching:Long-pec, RNA in situ) PMID:19253397
- onecut1: (Pharyngula:Prim-25, RNA in situ) PMID:38850245
- onecutl (one cut domain, family member, like): (Segmentation:26+ somites, RNA in situ); (Segmentation:20-25 somites, RNA in situ); 5 more
- opcml: (Pharyngula:High-pec, RNA in situ); (Hatching:Long-pec, RNA in situ)
- oprd1a (opioid receptor, delta 1a): (Pharyngula:Prim-25, RNA in situ); (Segmentation:26+ somites, RNA in situ); 4 more
- oprd1b (opioid receptor, delta 1b): (Adult, RNA in situ) PMID:17170080
- oprk1: (Adult, RNA in situ) PMID:16842913
- oprm1: (Hatching:Long-pec, RNA in situ) PMID:18082336
- otx1 (orthodenticle homeobox 1): (Segmentation:26+ somites, RNA in situ); (Pharyngula:Prim-5, RNA in situ); 2 more
- otx2a: (Pharyngula:Prim-5, RNA in situ) PMID:8619954
- pacrg: (Pharyngula:High-pec, RNA in situ); (Hatching:Long-pec, RNA in situ); 2 more
- pak1: (Pharyngula:Prim-15, RNA in situ); (Pharyngula:Prim-5, RNA in situ) PMID:17573532; 4 more
- palm1a: (Segmentation:26+ somites, RNA in situ); (Pharyngula:Prim-25, RNA in situ); 3 more
- panx1a: (Adult, RT-PCR) PMID:24194896
- panx1b: (Adult, RT-PCR) PMID:24194896
- pard3ba: (Hatching:Long-pec, RNA in situ); (Pharyngula:High-pec, RNA in situ)
- pax6b: (Pharyngula:Prim-15, RNA in situ); (Pharyngula:Prim-25, RNA in situ)
- pbxip1b (pre-B-cell leukemia homeobox interacting protein 1b): (Pharyngula:Prim-5, RNA in situ); (Segmentation:26+ somites, RNA in situ); 1 more
- pcdh10a: (Pharyngula:Prim-15, RNA in situ); (Segmentation:20-25 somites, RNA in situ); 3 more
- pcdh17: (Larval:Protruding-mouth, RNA in situ) PMID:19616130; (Pharyngula:Prim-15, RNA in situ) PMID:19616130; 4 more
- pcdh19: (Pharyngula:Prim-25, RNA in situ) PMID:19757381; (Larval:Protruding-mouth, RNA in situ) PMID:19757381; 2 more
- pcdh7b: (Hatching:Long-pec, RNA in situ); (Pharyngula:High-pec, RNA in situ)
- pcdh9: (Hatching:Long-pec, RNA in situ) PMID:19616130; (Pharyngula:Prim-15, RNA in situ) PMID:19616130; 1 more
- pcp4a: (Hatching:Long-pec, RNA in situ) PMID:16506201
- pcsk1nl: (Larval:Protruding-mouth, RNA in situ) PMID:18948394
- pdgfbb: (Pharyngula:Prim-5, RNA in situ); (Segmentation:20-25 somites, RNA in situ); 1 more
- pdia8: (Pharyngula:Prim-5, RNA in situ); (Segmentation:26+ somites, RNA in situ); 1 more
- pdlim1: (Larval:Day 4, RNA in situ) PMID:17045553
- pdlim2: (Hatching:Long-pec, RNA in situ) PMID:17045553; (Larval:Day 4, RNA in situ) PMID:17045553
- pdlim4: (Larval:Day 4, RNA in situ) PMID:17045553; (Pharyngula:Prim-15, RNA in situ) PMID:17045553; 1 more
- pdlim5a: (Hatching:Long-pec, RNA in situ) PMID:17937393
- pdlim7: (Hatching:Long-pec, RNA in situ) PMID:17937393
- pdzd4: (Pharyngula:Prim-25, RNA in situ); (Pharyngula:Prim-15, RNA in situ)
- pdzrn4: (Segmentation:20-25 somites, RNA in situ); (Pharyngula:Prim-25, RNA in situ); 3 more
- penka: (Hatching:Long-pec, RNA in situ) PMID:23348513; (Pharyngula:Prim-25, RNA in situ); 1 more
- pfkfb4b: (Pharyngula:Prim-15, RNA in situ); (Pharyngula:Prim-25, RNA in situ)
- phlda1: (Segmentation:20-25 somites, RNA in situ); (Pharyngula:Prim-25, RNA in situ); 3 more
- phox2a: (Pharyngula:Prim-5, RNA in situ) PMID:16980626
- pigh: (Pharyngula:High-pec, RNA in situ); (Hatching:Long-pec, RNA in situ)
- pik3r3b: (Pharyngula:Prim-5, RNA in situ); (Pharyngula:Prim-25, RNA in situ); 3 more
- pitx3 (paired-like homeodomain 3): (Hatching:Long-pec, RNA in situ) PMID:15728669; (Larval:Protruding-mouth, RNA in situ) PMID:15728669
- pkma: (Segmentation:26+ somites, RNA in situ); (Segmentation:20-25 somites, RNA in situ); 3 more
- plcxd3: (Pharyngula:Prim-25, RNA in situ); (Hatching:Long-pec, RNA in situ); 5 more
- plekhg4 (pleckstrin homology and RhoGEF domain containing G4): (Pharyngula:Prim-25, RNA in situ); (Pharyngula:Prim-15, RNA in situ)
- plp1a: (Pharyngula:Prim-5, RNA in situ) PMID:16289898
- plppr2a (phospholipid phosphatase related 2a): (Pharyngula:Prim-25, RNA in situ); (Pharyngula:High-pec, RNA in situ); 2 more
- plxna3: (Pharyngula:Prim-5, RNA in situ) PMID:17475806
- plxna4: (Segmentation:26+ somites, RNA in situ); (Hatching:Long-pec, RNA in situ); 6 more
- pomgnt2: (Segmentation:20-25 somites, RNA in situ); (Pharyngula:Prim-5, RNA in situ); 1 more
- pou3f1: (Larval:Day 5, RNA in situ); (Larval:Protruding-mouth, RNA in situ); 3 more
- pou3f2a: (Hatching:Long-pec, RNA in situ) PMID:26833329
- pou3f2b: (Hatching:Long-pec, RNA in situ) PMID:26833329
- ppargc1a: (Pharyngula:Prim-15, RNA in situ); (Pharyngula:Prim-25, RNA in situ); 3 more
- ppp1r15a (protein phosphatase 1, regulatory subunit 15A): (Larval:Protruding-mouth, RNA in situ) PMID:23458150
- ppp1r1c: (Pharyngula:Prim-25, RNA in situ); (Pharyngula:Prim-15, RNA in situ)
- ppp3ccb: (Hatching:Long-pec, RNA in situ) PMID:20652955; (Larval:Protruding-mouth, RNA in situ) PMID:20652955
- prdm12a: (Hatching:Long-pec, RNA in situ) PMID:18231586
- prdm12b: (Segmentation:20-25 somites, RNA in situ); (Larval:Day 5, RNA in situ); 8 more
- prdm13: (Pharyngula:Prim-5, RNA in situ) PMID:18231586; (Hatching:Long-pec, RNA in situ) PMID:18231586
- prdm8b: (Hatching:Long-pec, RNA in situ) PMID:18231586
- preb: (Pharyngula:Prim-25, RNA in situ); (Pharyngula:Prim-15, RNA in situ)
- prickle2b: (Segmentation:26+ somites, RNA in situ); (Segmentation:20-25 somites, RNA in situ); 1 more
- prkaa1: (Pharyngula:High-pec, RNA in situ); (Pharyngula:Prim-25, RNA in situ); 2 more
- prkcab: (Larval:Protruding-mouth, RNA in situ) PMID:29341136; (Larval:Day 5, RNA in situ) PMID:29341136
- prom1a: (Pharyngula:Prim-25, RNA in situ) PMID:20503380
- prom1b (prominin 1 b): (Hatching:Long-pec, RNA in situ) PMID:20503380
- prr12a: (Pharyngula:Prim-5, RNA in situ) PMID:38674426
- prr18: (Pharyngula:Prim-25, RNA in situ); (Pharyngula:High-pec, RNA in situ); 2 more
- prune2: (Pharyngula:Prim-5, RNA in situ) PMID:28300657; (Hatching:Long-pec, RNA in situ) PMID:28300657
- pth2: (Pharyngula:High-pec, RNA in situ); (Larval:Day 5, RNA in situ); 1 more
- ptprk: (Pharyngula:Prim-25, RNA in situ); (Pharyngula:High-pec, RNA in situ); 2 more
- ptprma: (Pharyngula:Prim-25, RNA in situ); (Pharyngula:Prim-15, RNA in situ)
- ptprn2l: (Hatching:Long-pec, RNA in situ); (Pharyngula:Prim-5, RNA in situ); 5 more
- ptprz1b: (Pharyngula:Prim-5, RNA in situ); (Segmentation:20-25 somites, RNA in situ); 6 more
- ptx3a: (Pharyngula:Prim-25, RNA in situ); (Pharyngula:Prim-15, RNA in situ)
- pvalb6: (Hatching:Long-pec, RNA in situ); (Pharyngula:High-pec, RNA in situ)
- qars1: (Hatching:Long-pec, RNA in situ) PMID:34872004; (Pharyngula:Prim-5, RNA in situ) PMID:34872004; 2 more
- quob: (Hatching:Long-pec, RNA in situ); (Pharyngula:High-pec, RNA in situ)
- rab14: (Segmentation:26+ somites, RNA in situ); (Segmentation:20-25 somites, RNA in situ); 3 more
- rab6bb: (Pharyngula:Prim-5, RNA in situ); (Segmentation:26+ somites, RNA in situ); 4 more
- rad21a: (Hatching:Long-pec, RNA in situ) PMID:20553708; (Pharyngula:Prim-5, RNA in situ) PMID:20553708
- raly: (Pharyngula:Prim-15, RNA in situ); (Hatching:Long-pec, RNA in situ); 2 more
- rap1b (RAP1B, member of RAS oncogene family): (Hatching:Long-pec, RNA in situ); (Pharyngula:High-pec, RNA in situ)
- rars1: (Larval:Day 4, RNA in situ) PMID:34872004; (Larval:Protruding-mouth, RNA in situ) PMID:34872004; 2 more
- rasgef1ba: (Hatching:Long-pec, RNA in situ); (Pharyngula:Prim-25, RNA in situ); 2 more
- recql: (Segmentation:26+ somites, RNA in situ); (Pharyngula:Prim-5, RNA in situ); 1 more
- reln: (Pharyngula:Prim-5, RNA in situ) PMID:22364494
- rem1: (Pharyngula:Prim-15, RNA in situ); (Pharyngula:Prim-25, RNA in situ)
- rfx2: (Pharyngula:Prim-15, RNA in situ); (Pharyngula:Prim-25, RNA in situ)
- rgcc: (Segmentation:26+ somites, RNA in situ); (Pharyngula:High-pec, RNA in situ); 5 more
- rhbdl3: (Pharyngula:Prim-15, RNA in situ); (Segmentation:20-25 somites, RNA in situ); 3 more
- rhoua (ras homolog family member Ua): (Pharyngula:Prim-25, RNA in situ); (Pharyngula:Prim-15, RNA in situ); 3 more
- ribc2: (Pharyngula:Prim-15, RNA in situ); (Pharyngula:Prim-25, RNA in situ)
- ric3b: (Pharyngula:Prim-5, RNA in situ); (Segmentation:26+ somites, RNA in situ); 1 more
- rln3a: (Larval:Day 4, RNA in situ) PMID:18985751; (Larval:Day 4, RNA in situ) PMID:19780785; 5 more
- rln3b: (Larval:Day 4, RNA in situ) PMID:19780785; (Hatching:Long-pec, RNA in situ) PMID:19780785; 1 more
- robo1: (Segmentation:20-25 somites, RNA in situ); (Segmentation:26+ somites, RNA in situ); 4 more
- robo3: (Segmentation:26+ somites, RNA in situ); (Pharyngula:Prim-15, RNA in situ); 3 more
- robo4: (Pharyngula:Prim-5, RNA in situ); (Segmentation:20-25 somites, RNA in situ); 3 more
- rogdi: (Pharyngula:Prim-15, RNA in situ); (Pharyngula:Prim-25, RNA in situ)
- rrm1: (Segmentation:20-25 somites, RNA in situ); (Pharyngula:Prim-5, RNA in situ); 1 more
- rtca: (Hatching:Long-pec, RNA in situ); (Pharyngula:High-pec, RNA in situ)
- rxfp1: (Larval:Protruding-mouth, RNA in situ) PMID:21158758
- rxfp2l: (Larval:Protruding-mouth, RNA in situ) PMID:26173401
- rxfp3.2b: (Larval:Day 4, RNA in situ) PMID:24147554
- rxfp3.3b: (Larval:Protruding-mouth, RNA in situ) PMID:25384467; (Larval:Day 4, RNA in situ) PMID:25384467
- rybpa: (Segmentation:26+ somites, RNA in situ); (Pharyngula:Prim-15, RNA in situ); 3 more
- ryr2a: (Pharyngula:Prim-5, RNA in situ) PMID:22168922; (Hatching:Long-pec, RNA in situ) PMID:22168922
- sall1a: (Pharyngula:Prim-5, RNA in situ); (Segmentation:26+ somites, RNA in situ); 3 more
- sall3a: (Pharyngula:Prim-5, RNA in situ) PMID:12590351; (Hatching:Long-pec, RNA in situ) PMID:12590351; 1 more
- sall4 (spalt-like transcription factor 4): (Segmentation:20-25 somites, RNA in situ); (Pharyngula:Prim-5, RNA in situ); 3 more
- sars1: (Larval:Day 4, RNA in situ) PMID:34872004; (Pharyngula:Prim-5, RNA in situ) PMID:34872004; 2 more
- satb1a: (Hatching:Long-pec, RNA in situ); (Pharyngula:Prim-5, RNA in situ); 5 more
- sb:cb101: (Pharyngula:Prim-25, RNA in situ); (Pharyngula:Prim-15, RNA in situ)
- sb:cb1042: (Segmentation:20-25 somites, RNA in situ); (Pharyngula:Prim-5, RNA in situ); 3 more
- sb:cb1050: (Segmentation:26+ somites, RNA in situ); (Segmentation:20-25 somites, RNA in situ); 1 more
- sb:cb188 (sb:cb188): (Pharyngula:Prim-25, RNA in situ); (Segmentation:20-25 somites, RNA in situ); 3 more
- sb:cb222: (Segmentation:20-25 somites, RNA in situ); (Segmentation:26+ somites, RNA in situ); 1 more
- sb:cb25: (Pharyngula:Prim-15, RNA in situ); (Pharyngula:Prim-5, RNA in situ); 3 more
- sb:cb306: (Pharyngula:Prim-15, RNA in situ); (Hatching:Long-pec, RNA in situ); 5 more
- sb:cb307: (Segmentation:26+ somites, RNA in situ); (Segmentation:20-25 somites, RNA in situ); 1 more
- sb:cb319 (sb:cb319): (Pharyngula:Prim-15, RNA in situ); (Segmentation:26+ somites, RNA in situ); 3 more
- sb:cb322 (sb:cb322): (Pharyngula:Prim-25, RNA in situ); (Pharyngula:Prim-5, RNA in situ); 3 more
- sb:cb571: (Segmentation:20-25 somites, RNA in situ); (Pharyngula:Prim-5, RNA in situ); 1 more
- sb:cb68: (Segmentation:26+ somites, RNA in situ); (Segmentation:20-25 somites, RNA in situ); 1 more
- sb:cb774 (sb:cb774): (Segmentation:26+ somites, RNA in situ); (Pharyngula:Prim-5, RNA in situ); 3 more
- sb:cb81: (Pharyngula:Prim-5, RNA in situ); (Pharyngula:Prim-15, RNA in situ); 5 more
- sb:eu606: (Pharyngula:Prim-15, RNA in situ); (Larval:Day 5, RNA in situ); 6 more
- schip1: (Pharyngula:Prim-5, RNA in situ); (Segmentation:26+ somites, RNA in situ); 1 more
- scn1lab: (Pharyngula:Prim-5, RNA in situ) PMID:26056227
- scrt1a: (Hatching:Long-pec, RNA in situ); (Pharyngula:Prim-25, RNA in situ); 6 more
- scrt1b: (Pharyngula:Prim-5, RNA in situ) PMID:21448584
- scrt2: (Pharyngula:Prim-5, RNA in situ) PMID:21448584
- selenot1b: (Pharyngula:Prim-5, RNA in situ); (Segmentation:20-25 somites, RNA in situ); 1 more
- selenow1: (Segmentation:20-25 somites, RNA in situ); (Segmentation:26+ somites, RNA in situ); 1 more
- sema3d: (Segmentation:26+ somites, RNA in situ); (Pharyngula:Prim-5, RNA in situ); 3 more
- sema3h: (Pharyngula:Prim-5, RNA in situ) PMID:9867349
- sema6d: (Pharyngula:Prim-5, RNA in situ); (Pharyngula:Prim-25, RNA in situ); 5 more
- septin10: (Hatching:Long-pec, RNA in situ) PMID:39672481
- septin12: (Hatching:Long-pec, RNA in situ) PMID:39672481
- septin5a: (Hatching:Long-pec, RNA in situ) PMID:28261064
- sesn1: (Pharyngula:Prim-15, RNA in situ); (Pharyngula:Prim-25, RNA in situ)
- sfrp1a: (Pharyngula:Prim-5, RNA in situ) PMID:16545988; (Hatching:Long-pec, RNA in situ) PMID:16504595
- sfrp5: (Pharyngula:High-pec, RNA in situ); (Segmentation:20-25 somites, RNA in situ); 8 more
- sh3gl2a: (Segmentation:26+ somites, RNA in situ); (Hatching:Long-pec, RNA in situ); 5 more
- shha: (Pharyngula:Prim-15, RNA in situ) PMID:19452545; (Pharyngula:Prim-15, RNA in situ) PMID:17164418; 4 more
- shisa9a: (Segmentation:26+ somites, RNA in situ); (Pharyngula:Prim-25, RNA in situ); 5 more
- shox2: (Pharyngula:Prim-25, RNA in situ); (Pharyngula:High-pec, RNA in situ); 2 more
- si:ch211-170a17.1: (Segmentation:26+ somites, RNA in situ); (Segmentation:20-25 somites, RNA in situ); 1 more
- si:ch211-170d8.2: (Segmentation:26+ somites, RNA in situ); (Segmentation:20-25 somites, RNA in situ); 3 more
- si:ch211-180f4.1: (Pharyngula:Prim-25, RNA in situ); (Pharyngula:Prim-15, RNA in situ); 3 more
- si:ch211-197n1.2: (Larval:Day 5, RNA in situ); (Pharyngula:High-pec, RNA in situ); 3 more
- si:ch211-266c8.2: (Hatching:Long-pec, RNA in situ); (Pharyngula:High-pec, RNA in situ)
- si:ch73-364h19.1: (Pharyngula:Prim-25, RNA in situ); (Pharyngula:Prim-5, RNA in situ); 3 more
- si:dkey-177p2.5: (Segmentation:20-25 somites, RNA in situ); (Pharyngula:Prim-15, RNA in situ); 3 more
- si:dkey-27i16.2: (Pharyngula:Prim-5, RNA in situ); (Pharyngula:Prim-15, RNA in situ); 3 more
- si:dkey-56m19.5: (Segmentation:26+ somites, RNA in situ); (Pharyngula:Prim-15, RNA in situ); 3 more
- siah2l: (Hatching:Long-pec, RNA in situ) PMID:12915316
- sim1a: (Pharyngula:Prim-5, RNA in situ) PMID:19253397; (Hatching:Long-pec, RNA in situ) PMID:19253397
- sipa1l1: (Pharyngula:Prim-25, RNA in situ); (Pharyngula:Prim-15, RNA in situ)
- six3b: (Hatching:Long-pec, RNA in situ); (Hatching:Long-pec, RNA in situ) PMID:9655819; 3 more
- skida1: (Pharyngula:Prim-15, RNA in situ); (Pharyngula:Prim-25, RNA in situ)
- slc16a1b (solute carrier family 16 member 1b): (Pharyngula:Prim-15, RNA in situ); (Pharyngula:Prim-25, RNA in situ)
- slc1a3a: (Pharyngula:Prim-25, RNA in situ); (Segmentation:20-25 somites, RNA in situ); 3 more
- slc2a3a: (Larval:Day 5, RNA in situ) PMID:31507372
- slc3a2b: (Segmentation:20-25 somites, RNA in situ); (Pharyngula:Prim-5, RNA in situ); 3 more
- slc6a1b: (Segmentation:26+ somites, RNA in situ); (Pharyngula:High-pec, RNA in situ); 5 more
- slit3: (Larval:Day 4, RNA in situ) PMID:25864959
- slitrk1: (Larval:Protruding-mouth, RNA in situ) PMID:24123428
- slitrk2: (Larval:Protruding-mouth, RNA in situ) PMID:24123428
- slitrk3b: (Larval:Days 7-13, RNA in situ) PMID:24123428; (Larval:Protruding-mouth, RNA in situ) PMID:24123428
- slitrk4: (Larval:Protruding-mouth, RNA in situ) PMID:24123428
- slitrk5a: (Larval:Days 7-13, RNA in situ) PMID:24123428
- slitrk6: (Larval:Protruding-mouth, RNA in situ) PMID:24123428
- smad3b: (Pharyngula:Prim-25, RNA in situ) PMID:12112463
- smad7: (Segmentation:26+ somites, RNA in situ); (Pharyngula:Prim-25, RNA in situ); 4 more
- smoc2 (SPARC related modular calcium binding 2): (Pharyngula:Prim-15, RNA in situ); (Pharyngula:Prim-25, RNA in situ)
- sncgb: (Segmentation:26+ somites, RNA in situ); (Pharyngula:Prim-15, RNA in situ); 3 more
- soul4: (Pharyngula:Prim-15, RNA in situ) PMID:21440679; (Pharyngula:Prim-25, RNA in situ) PMID:21440679
- sox11a: (Pharyngula:Prim-5, RNA in situ) PMID:10741422; (Pharyngula:Prim-5, RNA in situ); 5 more
- sox11b: (Pharyngula:Prim-5, RNA in situ) PMID:10741422
- sox19b: (Hatching:Long-pec, RNA in situ); (Pharyngula:High-pec, RNA in situ); 6 more
- sox2: (Pharyngula:Prim-15, RNA in situ); (Pharyngula:Prim-25, RNA in situ); 1 more
- sox21a: (Pharyngula:Prim-25, RNA in situ); (Pharyngula:Prim-5, RNA in situ) PMID:21492149; 4 more
- sox21b: (Pharyngula:Prim-5, RNA in situ) PMID:21492149
- sox3: (Segmentation:26+ somites, RNA in situ); (Pharyngula:Prim-5, RNA in situ) PMID:37789895; 6 more
- sox4b: (Pharyngula:Prim-25, RNA in situ); (Segmentation:26+ somites, RNA in situ); 3 more
- sox5: (Pharyngula:Prim-25, RNA in situ); (Pharyngula:Prim-15, RNA in situ)
- sp8b: (Segmentation:26+ somites, RNA in situ); (Pharyngula:Prim-15, RNA in situ); 6 more
- spega: (Hatching:Long-pec, RNA in situ); (Pharyngula:Prim-15, RNA in situ); 2 more
- spock1: (Segmentation:26+ somites, RNA in situ); (Pharyngula:Prim-5, RNA in situ); 3 more
- spock3: (Pharyngula:Prim-25, RNA in situ); (Pharyngula:Prim-15, RNA in situ)
- spx (spexin hormone): (Larval:Days 7-13, RNA in situ) PMID:30903017; (Larval:Protruding-mouth, RNA in situ) PMID:30903017
- srrm4: (Segmentation:20-25 somites, RNA in situ); (Pharyngula:Prim-5, RNA in situ) PMID:40053833; 3 more
- sst1.1: (Larval:Day 5, RNA in situ); (Hatching:Long-pec, RNA in situ); 1 more
- st6gal2a: (Hatching:Long-pec, RNA in situ) PMID:20855889
- st8sia1: (Pharyngula:Prim-5, RNA in situ) PMID:18642128
- st8sia2: (Hatching:Long-pec, RNA in situ); (Pharyngula:Prim-5, RNA in situ); 3 more
- st8sia3: (Pharyngula:Prim-25, RNA in situ) PMID:18642128
- st8sia4: (Pharyngula:Prim-25, RNA in situ) PMID:18642128
- st8sia5: (Pharyngula:Prim-5, RNA in situ) PMID:18642128
- stap2a (signal transducing adaptor family member 2a): (Segmentation:26+ somites, RNA in situ); (Segmentation:20-25 somites, RNA in situ); 1 more
- stc2a (stanniocalcin 2a): (Pharyngula:Prim-15, RNA in situ); (Hatching:Long-pec, RNA in situ); 2 more
- stmn2b: (Segmentation:26+ somites, RNA in situ); (Pharyngula:Prim-5, RNA in situ); 1 more
- stmn4: (Pharyngula:Prim-25, RNA in situ); (Pharyngula:Prim-5, RNA in situ) PMID:27819330; 3 more
- stmn4l: (Pharyngula:Prim-15, RNA in situ); (Pharyngula:Prim-5, RNA in situ); 3 more
- stox1: (Pharyngula:Prim-25, RNA in situ); (Hatching:Long-pec, RNA in situ); 2 more
- stra6: (Pharyngula:Prim-25, RNA in situ); (Pharyngula:Prim-15, RNA in situ)
- sulf1: (Pharyngula:Prim-25, RNA in situ) PMID:20981828; (Hatching:Long-pec, RNA in situ) PMID:20981828
- sulf2a: (Pharyngula:Prim-15, RNA in situ); (Pharyngula:Prim-25, RNA in situ) PMID:20981828; 7 more
- sulf2b: (Pharyngula:Prim-25, RNA in situ) PMID:20981828; (Pharyngula:Prim-5, RNA in situ) PMID:20981828
- syn1: (Pharyngula:Prim-15, RNA in situ) PMID:25239370; (Larval:Protruding-mouth, RNA in situ) PMID:25239370
- syn2a: (Pharyngula:Prim-15, RNA in situ) PMID:25239370; (Pharyngula:Prim-5, RNA in situ) PMID:25239370; 1 more
- syn3 (synapsin III): (Pharyngula:Prim-5, RNA in situ) PMID:25239370; (Pharyngula:Prim-15, RNA in situ) PMID:25239370; 1 more
- syne1a: (Pharyngula:Prim-15, RNA in situ); (Pharyngula:Prim-5, RNA in situ); 5 more
- syt11a: (Segmentation:26+ somites, RNA in situ); (Segmentation:20-25 somites, RNA in situ); 3 more
- syt4: (Pharyngula:High-pec, RNA in situ); (Hatching:Long-pec, RNA in situ)
- syt9a: (Pharyngula:High-pec, RNA in situ); (Hatching:Long-pec, RNA in situ)
- tac1: (Pharyngula:Prim-15, RNA in situ); (Segmentation:26+ somites, RNA in situ); 3 more
- tal1 (T-cell acute lymphocytic leukemia 1): (Pharyngula:Prim-15, RNA in situ); (Pharyngula:Prim-25, RNA in situ); 5 more
- tbx20: (Pharyngula:High-pec, RNA in situ); (Hatching:Long-pec, RNA in situ)
- tcf12: (Pharyngula:Prim-5, RNA in situ); (Segmentation:26+ somites, RNA in situ); 3 more
- tcf4: (Hatching:Long-pec, RNA in situ) PMID:17478476; (Larval:Protruding-mouth, RNA in situ) PMID:17478476
- tenm3: (Pharyngula:Prim-5, RNA in situ); (Segmentation:20-25 somites, RNA in situ); 3 more
- tfap2a: (Pharyngula:Prim-15, RNA in situ); (Pharyngula:Prim-25, RNA in situ); 4 more
- tfap2b: (Pharyngula:Prim-25, RNA in situ) PMID:15944192; (Pharyngula:Prim-25, RNA in situ); 4 more
- tfap2d: (Hatching:Long-pec, RNA in situ) PMID:22241841; (Pharyngula:Prim-25, RNA in situ) PMID:22241841
- th: (Larval:Day 4, immunohistochemistry) PMID:10191060
- tle3a: (Pharyngula:Prim-25, RNA in situ); (Pharyngula:Prim-15, RNA in situ)
- tmem59l: (Segmentation:26+ somites, RNA in situ); (Pharyngula:Prim-25, RNA in situ); 5 more
- tmsb2: (Pharyngula:High-pec, RNA in situ) PMID:24732964; (Pharyngula:Prim-15, RNA in situ) PMID:24732964; 1 more
- tmtc2a: (Pharyngula:High-pec, RNA in situ); (Hatching:Long-pec, RNA in situ)
- tp53inp1: (Segmentation:20-25 somites, RNA in situ); (Pharyngula:Prim-25, RNA in situ); 3 more
- tpi1b: (Hatching:Long-pec, RNA in situ); (Pharyngula:High-pec, RNA in situ); 2 more
- traf4a: (Pharyngula:High-pec, RNA in situ) PMID:15749085; (Pharyngula:Prim-25, RNA in situ) PMID:15749085
- trim71: (Pharyngula:Prim-5, RNA in situ); (Segmentation:26+ somites, RNA in situ); 1 more
- trim8b: (Hatching:Long-pec, RNA in situ) PMID:23118857
- tspan7: (Pharyngula:Prim-5, RNA in situ); (Pharyngula:Prim-15, RNA in situ); 3 more
- tuba1b: (Segmentation:20-25 somites, RNA in situ); (Segmentation:26+ somites, RNA in situ); 1 more
- txnb: (Pharyngula:Prim-15, RNA in situ); (Pharyngula:Prim-25, RNA in situ)
- uchl1: (Pharyngula:Prim-5, RNA in situ); (Pharyngula:High-pec, RNA in situ); 5 more
- ucn1: (Pharyngula:Prim-5, RNA in situ) PMID:20533356; (Larval:Protruding-mouth, RNA in situ) PMID:20533356; 1 more
- unc5b: (Pharyngula:High-pec, RNA in situ); (Pharyngula:Prim-25, RNA in situ); 5 more
- uncx: (Pharyngula:Prim-5, RNA in situ) PMID:31193955
- vamp1a: (Pharyngula:Prim-5, RNA in situ); (Larval:Day 5, RNA in situ); 6 more
- vcam1b: (Pharyngula:Prim-5, RNA in situ); (Pharyngula:Prim-25, RNA in situ); 3 more
- vgll4b: (Pharyngula:Prim-25, RNA in situ) PMID:29454044; (Pharyngula:Prim-5, RNA in situ) PMID:29454044
- vldlr (very low density lipoprotein receptor): (Larval:Protruding-mouth, RNA in situ) PMID:22364494; (Hatching:Long-pec, RNA in situ) PMID:22364494
- wars1: (Hatching:Long-pec, RNA in situ) PMID:34872004; (Pharyngula:Prim-5, RNA in situ) PMID:34872004; 2 more
- wdhd1: (Pharyngula:Prim-25, RNA in situ) PMID:38850245
- wdr81: (Larval:Protruding-mouth, RNA in situ) PMID:27390838; (Hatching:Long-pec, RNA in situ) PMID:27390838
- wu:fj84e08: (Segmentation:26+ somites, RNA in situ); (Segmentation:20-25 somites, RNA in situ); 1 more
- yap1: (Pharyngula:Prim-15, RNA in situ); (Larval:Protruding-mouth, RNA in situ) PMID:24598795; 1 more
- yars1: (Larval:Day 4, RNA in situ) PMID:34872004; (Larval:Protruding-mouth, RNA in situ) PMID:34872004; 2 more
- ywhae1: (Hatching:Long-pec, RNA in situ) PMID:17127101
- ywhag1: (Pharyngula:Prim-15, RNA in situ); (Pharyngula:Prim-25, RNA in situ); 5 more
- ywhah: (Hatching:Long-pec, RNA in situ) PMID:17127101; (Pharyngula:Prim-5, RNA in situ) PMID:17127101
- ywhaqa: (Hatching:Long-pec, RNA in situ) PMID:17127101
- zbtb10: (Pharyngula:Prim-5, RNA in situ); (Hatching:Long-pec, RNA in situ); 5 more
- zbtb16a: (Pharyngula:Prim-25, RNA in situ); (Pharyngula:Prim-15, RNA in situ)
- zfhx3b (zinc finger homeobox 3b): (Pharyngula:Prim-25, RNA in situ); (Pharyngula:Prim-25, RNA in situ) PMID:38850245; 5 more
- zgc:92242: (Pharyngula:Prim-15, RNA in situ); (Pharyngula:Prim-25, RNA in situ); 3 more
- zgc:92827 (zgc:92827): (Pharyngula:Prim-5, RNA in situ); (Segmentation:20-25 somites, RNA in situ); 5 more
- zmat1: (Pharyngula:High-pec, RNA in situ); (Pharyngula:Prim-15, RNA in situ); 2 more
- zmynd10: (Pharyngula:Prim-25, RNA in situ); (Pharyngula:Prim-5, RNA in situ); 5 more
- znf488: (Pharyngula:Prim-25, RNA in situ); (Segmentation:20-25 somites, RNA in situ); 5 more
- znf536: (Segmentation:20-25 somites, RNA in situ); (Pharyngula:Prim-25, RNA in situ); 5 more
- znrf1: (Pharyngula:Prim-5, RNA in situ); (Segmentation:26+ somites, RNA in situ); 1 more

Further genes annotated to more specific terms (43):
- mir133b (microRNA 133b)
- kctd12.1 (potassium channel tetramerization domain containing 12, tandem duplicate 1)
- kiss1 (KiSS-1 metastasis suppressor)
- chatb (choline O-acetyltransferase b)
- phox2bb (paired like homeobox 2Bb)
- htr1aa (5-hydroxytryptamine receptor 1A a)
- sst2 (somatostatin 2)
- kctd12.2 (potassium channel tetramerization domain containing 12, tandem duplicate 2)
- valopb (vertebrate ancient long opsin b)
- tmtops2b (teleost multiple tissue opsin 2b)
- septin5b (septin 5b)
- septin3 (septin 3)
- trh (thyrotropin-releasing hormone)
- adcyap1a (adenylate cyclase activating polypeptide 1a)
- prl2 (prolactin 2)
- csrp1a (cysteine and glycine rich protein 1a)
- mdga2a (MAM domain containing glycosylphosphatidylinositol anchor 2a)
- pax2a (paired box 2a)
- gfod2 (Gfo/Idh/MocA-like oxidoreductase domain containing 2)
- chrna5 (cholinergic receptor, nicotinic, alpha 5)
- chrnb4 (cholinergic receptor nicotinic beta 4 subunit)
- fgf19 (fibroblast growth factor 19)
- isl1a (ISL LIM homeobox 1a)
- mtbl (metallothionein-B-like)
- tmtops2a (teleost multiple tissue opsin 2a)
- ache (acetylcholinesterase (Yt blood group))
- galr2a (galanin receptor 2a)
- septin8a (septin 8a)
- adra2a (adrenoceptor alpha 2A)
- chrna2a (cholinergic receptor nicotinic alpha 2a subunit)
- chata (choline O-acetyltransferase a)
- tmtopsb (teleost multiple tissue opsin b)
- l1camb (L1 cell adhesion molecule, paralog b)
- gdnfa (glial cell derived neurotrophic factor a)
- xgb (x globin)
- or30bt3 (odorant receptor family 30, subfamily BT, member 3)
- gfod1 (Gfo/Idh/MocA-like oxidoreductase domain containing 1)
- nes (nestin)
- alcama (activated leukocyte cell adhesion molecule a)
- cxcl12a (C-X-C motif chemokine ligand 12a)
- chrna2b (cholinergic receptor nicotinic alpha 2b subunit)
- tmtops3a (teleost multiple tissue opsin 3a)
- kiss1ra (KISS1 receptor a)
